# regulation of lymphocyte chemotaxis

Organism: Rattus norvegicus
Source: Gene Ontology annotations
Aspect: biological process
Evidence codes: IEA electronic annotation; ISO sequence orthology; ISS sequence or structural similarity

Any process that modulates the frequency, rate or extent of lymphocyte chemotaxis.

Genes annotated directly (1):
- Slc8b1 (solute carrier family 8 member B1): involved in, ISS; IEA; ISO

Further genes annotated to more specific terms (26):
Adam10 Adam17 Ccl2 Ccl21 Ccl27 Ccl3 Ccl4 Ccl5 Ccl7 Ccr2 Cxcl10 Cxcl13 Cxcl14 Il4 Klre1 Klrk1 Nedd9 Oxsr1 Padi2 Ptk2b Stk39 Tmem102 Tnfsf14 Wnk1 Wnt5a
Xcl1

Identifier: GO:1901623
Parent terms: is a regulation of leukocyte chemotaxis; is a regulation of lymphocyte migration
Regulates: regulates lymphocyte chemotaxis
Child terms with annotated genes: regulation of T cell chemotaxis (15); positive regulation of lymphocyte chemotaxis (21); negative regulation of lymphocyte chemotaxis (4); regulation of natural killer cell chemotaxis (9); regulation of B cell chemotaxis (3)
